PAX9 (paired box 9)
Homo sapiens, ChEA3, Enrichr query co-occurrence library

Content: the 300 genes that most often appear with the factor in gene lists submitted for enrichment analysis

Co-occurring genes (297):
AURKB, FOXA1, SIX1, TFAP2A, PITX1, PITX2, OSER1, TINAGL1, BHLHE40, CYP1B1, GATA3, TBX15, FOXC1, LPAR1, TBX3, SOX9, EGR1, FOS, KLF4, MECOM, TWIST1, NCOA3, SIM2, HOOK2, SOX2,
NFIA, ONECUT2, PXDN, NR2F2, EN1, DLX1, GATA6, VSIG2, FST, ANK1, LRIG1, ATF3, IRX3, FBN2, ESR1, WNT5A, EGR3, EGR2, SIX2, PAX6, SOX11, MSX2, HHAT, MEIS2, DKK1,
LOXL2, MSX1, PDGFRA, PTP4A3, MAFB, IGFBP3, CXCL10, HOOK1, FOXG1, CPA4, FGFR2, PCDH7, PRDM1, MEIS1, COL12A1, TBX2, EYA2, OSR2, ALDH1A3, NR4A2, PPARG, SLC6A2, LHX2, CYP26B1, HMGA2,
FOXD1, CELSR1, STC2, MRTFA, DLEC1, MAF, ADM, NPRL3, EGLN3, PLPPR3, KRT19, PAX2, CCND1, ZIC1, TFAP2C, LAMC2, EHF, SATB2, SERPINB8, DLX2, ISL1, OTX1, ESRP1, BMP4, BARX2,
RUNX1, EBF1, KRT7, PAX1, ZIC2, IGFBP5, DUSP6, CXCL12, SLC7A11, FOXQ1, EBF2, GPRC5A, PRRX1, SGK1, DSP, CCN1, NR5A2, C1QTNF1, ID4, WT1, SHOX2, CDKN1A, HOXC6, DDR2, EOMES,
TFAP2B, ELF3, IGFBP2, MELTF, SLIT2, PHLDA1, FOXF1, KCNK1, TBX4, EFNA5, PAX3, NRG1, EYA4, BDNF, FN1, FOXF2, COL1A1, TBX18, EGFR, INHBA, MYC, GFRA1, GDF15, LEF1, CACNA1A,
FGFR1, NR2F1, KCNMA1, FOXA2, GREM1, DDIT4, ADAMTS1, PTGS2, COL5A1, MMP9, HIC1, THBS1, PENK, DLX5, EFEMP1, EYA1, RGS2, PROX1, HOXC13, HOXC4, KIF26B, PCDHB16, IRS1, NFIB, GATA2,
DLK1, TGFBI, RUNX3, HAS2, MOCOS, GJB2, CCN2, CNTN1, FOXC2, MYB, ASIC2, BCL11A, HOXA5, ADH7, IRX5, NT5E, GSC, LHX8, DMRTA2, LMX1B, CASZ1, ALDH1A2, IRX2, LGALSL, MME,
SFRP1, DUSP4, LIFR, EBF3, GBX2, EFNB2, NR5A1, HOXD8, JUN, NRN1, FHL2, POU3F2, HOXA10, ALX4, TNC, MLF2, CSTB, KRT8, IGF2, EDN1, THRB, PCDH17, FOXD3, KITLG, ZFP36L1,
BARX1, VCAN, LHX9, CREB3L1, CRABP2, REXO2, CCND2, NAV2, PCDHGA5, UNC5B, TCF21, NTN1, LGALS3, HOXD10, BMP2, BMP7, ID1, LRATD1, GATA4, LCN2, GRHL3, NPNT, LGALS12, THBS2, CA2,
E2F8, TGIF1, DNPEP, SFRP2, DHRS3, E2F7, HOXB13, EFNA2, GAD1, CXXC1, SLC7A5, BCL11B, DUSP5, AHNAK, EN2, SOX6, NFIX, NEFL, PRDM16, SOCS2, NELL2, PTGER4, RUNX2, HAND2, ETS1,
IGF2BP1, KRT18, SMIM29, INHBB, HSPB8, LRIG3, PERP, ESRRG, SIM1, PAEP, SULF2, HECA, ABTB3, NTRK2, FMO4, FBN1, PLPP3, NR4A3, ERRFI1, FOSL2, ADAM12, CDKN2A
